Open operculum
Homo sapiens, Human Phenotype Ontology gene annotations

Underdevelopment of the operculum.

Identifier: HP:0100954
Parent terms: is a Abnormal cerebral cortex morphology; is a Cerebral hypoplasia

Genes with this phenotype in their diseases (6):
- C2CD3 (C2 domain containing 3 centriole elongation regulator): Orofaciodigital syndrome type 14 (ORPHA:434179, frequent)
- CNNM2 (cyclin and CBS domain divalent metal cation transport mediator 2): hypomagnesemia, seizures, and impaired intellectual development 1 (OMIM:616418, 1/6)
- CSPP1 (centrosome and spindle pole associated protein 1): Joubert syndrome with Jeune asphyxiating thoracic dystrophy (ORPHA:397715, occasional)
- FH (fumarate hydratase): fumaric aciduria (OMIM:606812)
- GCDH (glutaryl-CoA dehydrogenase): Glutaryl-CoA dehydrogenase deficiency (ORPHA:25, frequent)
- KIAA0586 (KIAA0586): Joubert syndrome with Jeune asphyxiating thoracic dystrophy (ORPHA:397715, occasional)
